Set: OCIM1 HAEMATOPOIETIC AND LYMPHOID TISSUE
Species: Homo sapiens
Database: Enrichr library Cancer Cell Line Encyclopedia
Set type: genes highly expressed in a cancer cell line relative to other lines
Resource: https://portals.broadinstitute.org/ccle/home

Genes (368):
MARCHF1, ABCB7, ABCC13, ABHD5, ACSM3, ADAM18, ADAM28, ADGRD1, ADGRE2, ADGRE3, ADGRL3, AHSP, AK3, AKAP8L, AKAP9, ALAS2, AMHR2, ANK1, ANKFN1, ANKIB1, ANKRD27, APOBR, APOC1, APOE, APOL4,
AQP10, ARAP1, ARL5A, ARL8B, ARV1, ASH2L, ATF6, ATF7IP2, ATP6V0A2, AURKC, BCL2L11, BHLHE22, BMP6, BRD10, BRD4, BRWD3, C11orf21, C14orf39, C2, C2orf80, C9ORF38, CA1, CA8, CASS4, CC2D1A,
CCL25, CCSER1, CD33, CD36, CD84, CDC14A, CDC37L1, CDK6, CEP57L1, CFAP210, CFAP47, CFP, CLCN4, CLIC2, CNOT10, CNTNAP4, COL6A5, CR1, CR1L, CREBZF, CRYBB2, CSF2RB, CTCFL, CTNNA3, CTTNBP2,
CYP2E1, DCAF15, DCAF4L1, DDN, DDO, DDX53, DEPDC4, DMAC1, DUSP21, DYRK1A, EPB41, EPB42, EPHA3, EPOR, ERMAP, ESR2, ESRRB, FAM53B, FAXDC2, FBXO39, FBXO7, FCER1A, FECH, FHAD1, FLACC1,
FNIP1, FOXO4, FPR3, GAB2, GAB3, GATA1, GATAD1, GBP1P1, GBP4, GBP5, GCSAML, GDF11, GDPD1, GFI1B, GLOD5, GMIP, GMPR, GNL1, GPR146, GPR65, GPR85, GRID1, GTPBP2, GYPA, GYPB,
GYPE, HBBP1, HBD, HBG2, HBS1L, HCG11, HDAC6, HEPH, HERC1, HPSE2, HSPA6, ICAM4, ICAM5, IGF1, IL12RB2, IL18BP, IL23R, IL27RA, IL7, INTS4, INTS4P1, IRX1, ITGA2B, JAK2, KCNE3,
KCNH2, KCNT2, KDM4C, KEL, KIT, KLF1, KLHL1, KLRC3, KRIT1, KRT222, LCA5, LDB1, LEPR, LINC00921, LINC01512, LOC100130964, LOC100379224, LOC100505606, LOC100505634, LOC100505702, LOC100505875, LOC100505930, LOC100506014, LOC100506258, LOC100506405,
LOC100506462, LOC100506465, LOC100506597, LOC100506827, LOC100507194, LOC100507311, LOC100507449, LOC100652843, LOC154872, LOC219731, LOC284561, LOC286149, LOC386597, LOC386758, LOC388588, LOC400680, LOC401134, LOC643201, LOC653739, LOC728723, LOC728743, LOC731779, LOC81691, LRRC3B, LRRC7,
LTC4S, LYL1, MAN2A2, MAT1A, MED12, MGC16142, MGC16275, MIB1, MIER1, MKS1, MLC1, MORC3, MPP1, MRPL48, MS4A2, MS4A3, MTERF1, MTHFR, MTMR3, MYL4, MYO16, MYO18B, MYO1F, NBAS, NEBL,
NEO1, NFE2, NHEJ1, NKAPP1, NPL, NSMAF, NXF3, OGA, OTP, P2RX7, PAAF1, PABIR3, PARD3B, PDCD4, PDIK1L, PDZD8, PEX1, PGBD2, PHF6, PHTF2, PICALM, PLGRKT, PLPP6, PLRG1, PPHLN1,
PPOX, PPP2R2D, PPP6R3, PRG2, PRG3, PRKCQ, PTH2R, PTPN22, PTPRC, RAB6A, RANBP6, RAPGEF2, RB1CC1, RBM48, RCL1, RENBP, RFESD, RFX3, RHAG, RHOXF1, RIC1, RLN1, RLN2, RNF169, ROBO2,
RPS6KC1, RREB1, RSAD2, RSBN1L, RSF1, RYR3, SACK1A, SAMSN1, SGCZ, SIGLEC10, SIGLEC17P, SIGLEC6, SIRAL2, SLC10A7, SLC11A1, SLC13A3, SLC27A6, SLCO4C1, SMIM10, SNAP29, SOS1, SPAST, SPATA1, SPCS2, SPESP1,
SPN, SPTA1, SPTB, ST3GAL2, STAT1, SYCP2L, SYF2, TAF8, TAL1, TBC1D12, TBC1D22B, TDRD3, TDRG1, TENM1, TESMIN, TESPA1, TFR2, THEMIS2, TLK1, TM6SF1, TMEM126B, TMEM135, TMPRSS15, TP53INP1, TRANK1,
TSPAN32, TXK, UBASH3A, UFM1, UHRF2, UPF2, USP15, USP20, USP44, USP48, USP51, UVRAG, VAPA, VN1R1, VPS11, VPS50, VWA5A, WDR64, WT1-AS, XK, YJEFN3, YJU2B, YOD1, YPEL4, ZBTB16,
ZKSCAN3, ZKSCAN8, ZNF117, ZNF189, ZNF208, ZNF273, ZNF333, ZNF345, ZNF347, ZNF442, ZNF501, ZNF560, ZNF563, ZNF626, ZNF677, ZNF763, ZNRF4, ZPLD1
